# positive regulation of glomerulus development

Organism: Canis lupus familiaris
Source: Gene Ontology annotations
Aspect: biological process
Evidence codes: IEA electronic annotation

Any process that increases the rate, frequency or extent of glomerulus development, the progression of the glomerulus over time from its initial formation until its mature state. The glomerulus is a capillary tuft surrounded by Bowman's capsule in nephrons of the vertebrate kidney.

Genes annotated directly (1):
- NOG (noggin): involved in, IEA

Identifier: GO:0090193
Parent terms: is a positive regulation of kidney development; is a regulation of glomerulus development
Regulates: positively regulates glomerulus development
